Organism: Homo sapiens
Source: Probes & Drugs

Targets (6):
- KMT2A (lysine methyltransferase 2A): biochemical pActivity 4.75
- NPC1 (NPC intracellular cholesterol transporter 1): biochemical pActivity 5.6
- SMN1 (survival of motor neuron 1, telomeric): biochemical pActivity 4.85
- GFER (growth factor, augmenter of liver regeneration): biochemical pActivity 6.02
- MEN1 (menin 1): biochemical pActivity 4.75
- RAB9A (RAB9A, member RAS oncogene family): biochemical pActivity 5.35

Compound: WAY-314174
